microRNA set: SLC27A1
Species: Homo sapiens
Database: miEAA, miRTarBase mature

microRNAs (97):
- hsa-miR-6785-5p
- hsa-miR-3614-5p
- hsa-miR-6799-5p
- hsa-miR-6883-5p
- hsa-miR-4492
- hsa-miR-7107-5p
- hsa-miR-4711-5p
- hsa-miR-1910-3p
- hsa-miR-665
- hsa-miR-1827
- hsa-miR-6779-5p
- hsa-miR-1273h-5p
- hsa-miR-6840-3p
- hsa-miR-185-3p
- hsa-miR-7977
- hsa-miR-5690
- hsa-miR-6499-3p
- hsa-miR-650
- hsa-miR-19b-3p
- hsa-miR-2467-3p
- hsa-miR-7154-3p
- hsa-miR-19a-3p
- hsa-miR-149-3p
- hsa-miR-1234-3p
- hsa-miR-4725-3p
- hsa-miR-4756-5p
- hsa-miR-6778-5p
- hsa-miR-6129
- hsa-miR-3612
- hsa-miR-4505
- hsa-miR-1233-5p
- hsa-miR-3689b-3p
- hsa-miR-6086
- hsa-miR-30d-5p
- hsa-miR-6134
- hsa-miR-4684-5p
- hsa-miR-7160-5p
- hsa-miR-5001-5p
- hsa-miR-4257
- hsa-miR-6771-3p
- hsa-miR-510-5p
- hsa-miR-6500-3p
- hsa-miR-4498
- hsa-miR-4747-5p
- hsa-miR-762
- hsa-miR-4510
- hsa-miR-4779
- hsa-miR-6797-5p
- hsa-miR-4283
- hsa-miR-4739
- hsa-miR-4478
- hsa-miR-6130
- hsa-miR-6133
- hsa-miR-4728-5p
- hsa-miR-4695-5p
- hsa-miR-30b-3p
- hsa-miR-4768-3p
- hsa-miR-1260b
- hsa-miR-7106-5p
- hsa-miR-6827-3p
- hsa-miR-3929
- hsa-miR-7854-3p
- hsa-miR-4489
- hsa-miR-1224-3p
- hsa-miR-6872-5p
- hsa-miR-199a-5p
- hsa-miR-5196-5p
- hsa-miR-92a-2-5p
- hsa-miR-1249-5p
- hsa-miR-6516-5p
- hsa-miR-5004-5p
- hsa-miR-6894-5p
- hsa-miR-4271
- hsa-miR-512-5p
- hsa-miR-6783-5p
- hsa-miR-6511a-5p
- hsa-miR-377-5p
- hsa-miR-6884-5p
- hsa-miR-4433a-3p
- hsa-miR-7162-3p
- hsa-miR-455-3p
- hsa-miR-6127
- hsa-miR-485-5p
- hsa-miR-3689c
- hsa-miR-6780b-5p
- hsa-miR-1321
- hsa-miR-5787
- hsa-miR-1260a
- hsa-miR-340-3p
- hsa-miR-3664-3p
- hsa-miR-335-5p
- hsa-miR-6515-5p
- hsa-miR-4537
- hsa-miR-3151-5p
- hsa-miR-3689a-3p
- hsa-miR-6780a-5p
- hsa-miR-3937
